Relations of Homo sapiens GOLGA8A in curated interaction databases, through Pathway Commons

GOLGA8A interacts with APOA1 (BioGRID) [PMID 33961781]; BRCA1 (BioGRID) [PMID 32290274]; CHRM5 (IntAct/BioGRID) [PMID 28298427]; CLU (BioGRID) [PMID 33961781]; CST4 (BioGRID) [PMID 33961781]; CTSG (BioGRID) [PMID 33961781]; DMBT1 (BioGRID) [PMID 33961781]; ELAVL4 (BioGRID) [PMID 33961781]; GCA (BioGRID) [PMID 33961781]; GEMIN2 (BioGRID) [PMID 33961781]; HSPB1 (IntAct/BioGRID) [PMID 25277244]; IGHM (BioGRID) [PMID 33961781]; ITSN2 (BioGRID) [PMID 22558309]; JCHAIN (BioGRID) [PMID 33961781]; LACRT (BioGRID) [PMID 33961781]; LCN1 (BioGRID) [PMID 33961781]; LTF (BioGRID) [PMID 33961781]; LYZ (BioGRID) [PMID 33961781]; MPO (BioGRID) [PMID 33961781]; MSLN (BioGRID) [PMID 33961781]; PIGR (BioGRID) [PMID 33961781]; PPIA (BioGRID) [PMID 33961781]; PPIB (BioGRID) [PMID 33961781]; PRR4 (BioGRID) [PMID 33961781]; RPL26L1 (BioGRID) [PMID 33961781].
GOLGA8A interacts with RSPRY1 (BioGRID) [PMID 33961781]; SCGB1D1 (BioGRID) [PMID 33961781]; SCGB2A1 (BioGRID) [PMID 33961781]; SERPINA1 (BioGRID) [PMID 33961781]; TRIM26 (BioGRID) [PMID 33961781]; TWNK (BioGRID) [PMID 33961781]; YTHDC1 (BioGRID) [PMID 34048709]; ZNF320 (BioGRID) [PMID 33961781]; ZNF483 (BioGRID) [PMID 33961781].